autosomal recessive spinocerebellar ataxia 23
Rattus norvegicus, Alliance of Genome Resources disease annotations

An autosomal recessive cerebellar ataxia characterized by epilepsy, intellectual disability, and gait ataxia that has material basis in homozygous or compound heterozygous mutation in the TDP2 gene on chromosome 6p22.3.

Identifier: DOID:0111613
Synonyms: autosomal recessive cerebellar ataxia-epilepsy-intellectual disability syndrome due to TUD deficiency; SCAR23
Parent terms: is a autosomal recessive cerebellar ataxia
Evidence codes: IEA electronic annotation

Associated genes (1):
- Tdp2 (tyrosyl-DNA phosphodiesterase 2): implicated via orthology, IEA based on TDP2 (Hsa)
